Compounds and their targets, DGIdb
Organism: Homo sapiens
Each line gives the genes, then the name.

NCAM1 (TTD) -> CD56-specific gene-engineered T cells
NCAM1 (TTD) -> CART-56 cells
NCAM1 (TTD) -> CAR-T cells targeting CD56
NCAM1 (TdgClinicalTrial) -> LORVOTUZUMAB
NCAM1 (binder; ChEMBL) -> BB-10901
NCAM1 (binder; ChEMBL) -> ONCOLYSIN S
NCBP2 (modulator; ChEMBL); NCBP1 (modulator; ChEMBL) -> OBEFAZIMOD
NCL (TTD) -> ACT-GRO-777
NCL (TdgClinicalTrial) -> ANTI-NUCLEOLIN APTAMER AS1411
NCOA1 (inhibitor; GuideToPharmacology) -> COMPOUND 26 [PMID: 21733693]
NCOA3 (DTC); AGTR1 (DTC) -> DNDI1417478
NCOA3 (DTC); GLP1R (DTC); IDH1 (DTC) -> TCMDC-137788
NCOA3 (DTC); PAX8 (DTC) -> IRINOTECAN HYDROCHLORIDE HYDRATE
NCR3 (activator; GuideToPharmacology) -> NATURAL CYTOTOXICITY TRIGGERING RECEPTOR 3 LIGAND 1
NCR3 (activator; GuideToPharmacology) -> LARGE PROLINE-RICH PROTEIN BAG6
NDUFA13 (TTD) -> FLURPIRIDAZ F-18
NECTIN4 (TTD, TdgClinicalTrial) -> ENFORTUMAB VEDOTIN
NEDD4L (PharmGKB) -> Aldosterone antagonists
NEK2 (inhibitor; GuideToPharmacology) -> COMPOUND 2 [PMID: 21627121]
NEK2 (inhibitor; GuideToPharmacology); NEK1 (inhibitor; GuideToPharmacology) -> COMPOUND 31 [PMID: 20936789]
NEK2 (inhibitor; GuideToPharmacology); PLK1 (inhibitor; GuideToPharmacology) -> GSK579289A
NEU1 (inhibitor; GuideToPharmacology) -> COMPOUND 22 [PMID: 30457869]
NEU3 (DTC); XK (inhibitor; ChEMBL) -> OSELTAMIVIR PHOSPHATE
NF1 (CIViC) -> JQ1 COMPOUND
NFE2L2 (DTC) -> METHYLPARABEN
NFE2L2 (DTC) -> INDOLE-3-BUTYRIC ACID
NFE2L2 (DTC) -> CARBENOXOLONE SODIUM
NFE2L2 (DTC) -> E232
NFE2L2 (DTC) -> SIMETRIDE
NFE2L2 (DTC) -> MALINAMIDE
NFE2L2 (DTC) -> TANNIN PYROGALLOL
NFE2L2 (DTC) -> BENODANIL
NFE2L2 (DTC) -> NIZOFENONE
NFE2L2 (DTC) -> TRIBROMOACETIC ACID
NFE2L2 (DTC) -> PICONOL
NFE2L2 (DTC) -> 1,3-DINITRO-NAPHTHALENE
NFE2L2 (DTC) -> TCMDC-125788
NFE2L2 (DTC) -> ANCITABINE
NFE2L2 (DTC) -> 16-DEHYDROPREGNENOLONE ACETATE
NFE2L2 (DTC) -> PENDIMETHALIN
